# PMC7430027 F7

Organism: Homo sapiens
Source: Enrichr library PFOCR Pathways 2023
Set type: genes read from a pathway figure of a published paper
Resource: https://pfocr.wikipathways.org/

Genes (26):
MDM2, VTN, RBL2, NPNT, PREP, RAC1, CD19, CHAD, TNF, BAD, PAM, CD44, GRB2, RXRA, NR1I3, CD36, TSC2, CA1, CD47, BCR, VWF, SYK, MYB, MTOR, BCL2,
PTEN

Study: PMC7430027
